Organism: Homo sapiens
Source: Enrichr library Rummagene kinases
Set type: gene sets mined from supplementary tables of open-access papers
Resource: https://rummagene.com/

Genes (350):
CCDC85A, RIMS4, NRP2, SIPA1L1, FOS, GGTLC3, NRG1, RHBDF2, CCN1, MTUS2, COBLL1, COL4A4, PPM1H, ACACB, EPB41L3, RGL3, FGF14, DEPTOR, DAPL1, LIFR, ADRA1B, MGLL, RAPGEF3, LDLRAD4, EGFR,
CLIC5, COLEC12, PLK2, EBF3, MRPL50, DACH1, CDK6, DOC2B, VCAN, EDN1, CLEC1A, FBXO25, HYI, WIPF3, CERK, BLCAP, LAMC3, PDGFB, ABLIM1, COL4A1, TMC7, KCNC4, PPP1CB, ALDH1A1, TPM1,
CERS6, ANKRD29, GSE1, COL8A1, FOXN3, ITSN1, BACH2, ABCA6, SAMD11, LAMB1, DENND3, TIMP3, CD300LG, CDH24, UNC5B, ATRNL1, TSHZ2, CD82, ZBTB16, TBCD, KLRD1, ERRFI1, RAD51B, MCF2L, FBF1,
SPDYA, XAF1, ZNF704, PAPPA, SGK1, JDP2, F8, ATP10A, DDAH1, MMP28, B4GALT1, ACSM3, CYP4B1, MDGA2, ROBO4, GRB10, SLC26A7, UNC5C, HNF4G, SUSD4, GFOD1, KALRN, PDZD2, MCTP1, EPAS1,
RIPOR2, AMH, FOXC2, VWF, DGKE, SLC9C1, ARHGAP24, BMP4, DTNA, GDF7, GABRP, LGR5, FLT1, CACHD1, PLB1, PER1, HTR4, ARHGAP10, CLMN, PRPH2, EMP1, SYTL4, PTPRM, ATP9A, TPO,
SH3BGRL2, SYT15B, MEOX2, MPPED2, HECTD4, SMURF2, TNNT3, PXDC1, FOSB, CCND3, ANO2, SEC14L1, FRAS1, NREP, SUSD6, AKT3, SH3RF1, PSD3, SERPINE2, FARP1, DHRS3, SGIP1, COL25A1, DST, AR,
RGCC, SLC25A29, RNF150, NDRG4, FOXO3, CORO2B, MAN1C1, RPS6KA2, CNTNAP3B, ELMO1, PKD2, MRAP2, RUNX1T1, ZNF274, CD109, NEURL1B, FILIP1, SPSB1, NR4A1, GGTLC2, AFDN, ALCAM, UNC13B, ELL2, DOCK9,
SHROOM3, ROBO3, SNTB1, CSGALNACT1, BICD1, RASAL2, ICA1L, RAP2A, PRAG1, ATOH8, THSD7B, CCN2, TACC1, CD36, NFATC1, SERPINE1, DIPK2B, CHST3, GGT1, CA8, HS6ST1, CARTPT, CA4, PTPN5, PLXDC2,
ACSM1, MOV10L1, NR3C2, ANXA3, PTPRB, ZNF334, BTNL9, SRGAP2, SYT15, ZBTB8A, PAWR, LRRN2, AMZ2, KIAA1549L, ZFPM2, GGT2P, LSS, FLT4, ENOX1, THAP4, INHBB, C2CD4C, ABLIM3, FAM78A, FGD4,
SOS2, PPP1R16B, PLCXD3, EEPD1, GDF6, SLC22A23, TBX3, LRRC75B, LNX1, TSC22D3, ERI2, LEF1, BAIAP2, SPRED2, TCF4, LMCD1, ANK3, SH3RF3, GGTLC1, ITGB5, SKIL, MAP2K6, DCLK2, FMNL2, PLEKHA2,
BCL7A, CLCN4, GGT3P, SEMA5A, AASS, ME3, PLPP4, NAV2, EFEMP1, CTDSPL, RASL10A, BICC1, RNF152, GNAI1, ARHGAP26, PREX2, PDZRN3, GPIHBP1, ELN, COL4A2, FBLIM1, TCF15, CCDC175, PDE4B, KCNMB4,
KCTD8, MTARC1, FKBP5, PWWP3B, KLF15, ADAMTS5, ITGBL1, LTBP1, REXO5, IRAK3, FRMD4A, TAMALIN, SV2B, CABP1, TCIM, LRRC1, AKAP12, STK24, PRKD1, SLC7A2, FMO2, CNTNAP3C, KCNB1, PLCB4, SEPTIN8,
LYPD6, PRDM11, EPB41L2, NMT2, NOTCH4, PRELID2, OSBPL1A, PPARG, INPP4A, ITPKC, TIPARP, ADIPOR2, TMTC1, LMBR1, GGT5, ITPRIP, SPON1, RORA, GLIS3, BMP6, DPYSL2, CTNNBIP1, MAP2, PROM1, KCNT2,
NCALD, PTCD2, LURAP1L, ATAD2, CNTNAP3, KCNQ1, NRP1, MXD4, TNFRSF21, GARRE1, MYADM, PCDH9, MYO10, SVEP1, LHFPL6, OMD, KCTD16, CYP4X1, IGF1R, CDKN1C, LPL, THUMPD1, NOX4, DAPK2, PDCD4

Gene list: PMC9528698-NIHMS1835045-supplement-Supp Table 34 12.xlsx-TTN control-Gene TTN
Study: PMC9528698
